Organism: Homo sapiens
Source: miEAA, NPInter mature

microRNAs (17):
- hsa-miR-1306-3p
- hsa-miR-296-3p
- hsa-miR-138-2-3p
- hsa-miR-1271-3p
- hsa-miR-96-5p
- hsa-miR-184
- hsa-miR-27b-3p
- hsa-miR-182-3p
- hsa-miR-186-3p
- hsa-miR-5195-3p
- hsa-miR-335-3p
- hsa-miR-29b-2-5p
- hsa-miR-29a-5p
- hsa-miR-489-3p
- hsa-miR-370-3p
- hsa-miR-145-3p
- hsa-miR-6893-3p

microRNA set: SLC38A9
